Organism: Homo sapiens
Source: Harmonizome dataset HMDB Metabolites of Enzymes
Set type: metabolite
Association: protein-metabolite associations by manual literature curation
Measurement: association by literature curation

Genes (108):
- AGK (acylglycerol kinase)
- AKAP13 (A-kinase anchoring protein 13)
- ARAF (A-Raf proto-oncogene, serine/threonine kinase)
- ARHGAP29 (Rho GTPase activating protein 29)
- ARHGAP45 (Rho GTPase activating protein 45)
- ARHGEF2 (Rho/Rac guanine nucleotide exchange factor 2)
- ARHGEF28 (Rho guanine nucleotide exchange factor 28)
- AWAT1 (acyl-CoA wax alcohol acyltransferase 1)
- AWAT2 (acyl-CoA wax alcohol acyltransferase 2)
- BRAF (B-Raf proto-oncogene, serine/threonine kinase)
- CDC42BPA (CDC42 binding protein kinase alpha)
- CDC42BPB (CDC42 binding protein kinase beta)
- CDC42BPG (CDC42 binding protein kinase gamma)
- CDIPT (CDP-diacylglycerol--inositol 3-phosphatidyltransferase)
- CDS1 (CDP-diacylglycerol synthase 1)
- CDS2 (CDP-diacylglycerol synthase 2)
- CEL (carboxyl ester lipase)
- CHPT1 (choline phosphotransferase 1)
- CIT (citron rho-interacting serine/threonine kinase)
- DAGLA (diacylglycerol lipase alpha)
- DAGLB (diacylglycerol lipase beta)
- DEF8 (differentially expressed in FDCP 8 homolog)
- DGAT1 (diacylglycerol O-acyltransferase 1)
- DGAT2 (diacylglycerol O-acyltransferase 2)
- DGAT2L6 (diacylglycerol O-acyltransferase 2 like 6)
- DGKA (diacylglycerol kinase alpha)
- DGKB (diacylglycerol kinase beta)
- DGKD (diacylglycerol kinase delta)
- DGKE (diacylglycerol kinase epsilon)
- DGKG (diacylglycerol kinase gamma)
- DGKH (diacylglycerol kinase eta)
- DGKI (diacylglycerol kinase iota)
- DGKK (diacylglycerol kinase kappa)
- DGKQ (diacylglycerol kinase theta)
- GAL3ST1 (galactose-3-O-sulfotransferase 1)
- GMIP (GEM interacting protein)
- KSR1 (kinase suppressor of ras 1)
- KSR2 (kinase suppressor of ras 2)
- LIPC (lipase C, hepatic type)
- LIPE (lipase E, hormone sensitive type)
- LIPF (lipase F, gastric type)
- LIPG (lipase G, endothelial type)
- LPL (lipoprotein lipase)
- MOGAT1 (monoacylglycerol O-acyltransferase 1)
- MOGAT2 (monoacylglycerol O-acyltransferase 2)
- MOGAT3 (monoacylglycerol O-acyltransferase 3)
- MYO9B (myosin IXB)
- PCYT1A (phosphate cytidylyltransferase 1A, choline)
- PGS1 (phosphatidylglycerophosphate synthase 1)
- PITPNM1 (phosphatidylinositol transfer protein membrane associated 1)
- PLCB1 (phospholipase C beta 1)
- PLCB2 (phospholipase C beta 2)
- PLCB3 (phospholipase C beta 3)
- PLCB4 (phospholipase C beta 4)
- PLCD1 (phospholipase C delta 1)
- PLCD3 (phospholipase C delta 3)
- PLCD4 (phospholipase C delta 4)
- PLCE1 (phospholipase C epsilon 1)
- PLCG1 (phospholipase C gamma 1)
- PLCG2 (phospholipase C gamma 2)
- PLCH1 (phospholipase C eta 1)
- PLCH2 (phospholipase C eta 2)
- PLCZ1 (phospholipase C zeta 1)
- PLEKHM1 (pleckstrin homology and RUN domain containing M1)
- PLEKHM3 (pleckstrin homology domain containing M3)
- PLPP1 (phospholipid phosphatase 1)
- PLPP2 (phospholipid phosphatase 2)
- PLPP3 (phospholipid phosphatase 3)
- PNLIP (pancreatic lipase)
- PNLIPRP1 (pancreatic lipase related protein 1)
- PNLIPRP2 (pancreatic lipase related protein 2 (gene/pseudogene))
- PNLIPRP3 (pancreatic lipase related protein 3)
- PNPLA2 (patatin like domain 2, triacylglycerol lipase)
- PNPLA3 (patatin like domain 3, 1-acylglycerol-3-phosphate O-acyltransferase)
- PNPLA4 (patatin like domain 4, phospholipase and triacylglycerol lipase)
- PRKCA (protein kinase C alpha)
- PRKCB (protein kinase C beta)
- PRKCD (protein kinase C delta)
- PRKCE (protein kinase C epsilon)
- PRKCG (protein kinase C gamma)
- PRKCH (protein kinase C eta)
- PRKCI (protein kinase C iota)
- PRKCQ (protein kinase C theta)
- PRKCZ (protein kinase C zeta)
- PRKD1 (protein kinase D1)
- PRKD2 (protein kinase D2)
- PRKD3 (protein kinase D3)
- RAF1 (Raf-1 proto-oncogene, serine/threonine kinase)
- RAPGEF2 (Rap guanine nucleotide exchange factor 2)
- RASGRP1 (RAS guanyl releasing protein 1)
- RASGRP2 (RAS guanyl releasing protein 2)
- RASGRP4 (RAS guanyl releasing protein 4)
- RASSF1 (Ras association domain family member 1)
- ROCK1 (Rho associated coiled-coil containing protein kinase 1)
- ROCK2 (Rho associated coiled-coil containing protein kinase 2)
- SGMS1 (sphingomyelin synthase 1)
- SGMS2 (sphingomyelin synthase 2)
- SLC27A1 (solute carrier family 27 member 1)
- STAC3 (SH3 and cysteine rich domain 3)
- TNS2 (tensin 2)
- TRPC3 (transient receptor potential cation channel subfamily C member 3)
- TRPC6 (transient receptor potential cation channel subfamily C member 6)
- TRPC7 (transient receptor potential cation channel subfamily C member 7)
- UNC13A (unc-13 homolog A)
- UNC13B (unc-13 homolog B)
- UNC13C (unc-13 homolog C)
- VAV2 (vav guanine nucleotide exchange factor 2)
- VAV3 (vav guanine nucleotide exchange factor 3)

Gene set: DG(18:2n6/0:0/22:5n3)
Link: http://www.hmdb.ca/metabolites/HMDB56294
